Organism: Homo sapiens
Source: MSigDB 2026.2.Hs, GO biological process

Members (5):
COL4A1 CYP1B1 FZD4 LRP5 NRP1

Set: GOBP_RETINA_VASCULATURE_MORPHOGENESIS_IN_CAMERA_TYPE_EYE
retina vasculature morphogenesis in camera-type eye
Exact source: GO:0061299
